common variable immunodeficiency 10
Xenopus laevis, Alliance of Genome Resources disease annotations

A common variable immunodeficiency that has material basis in heterozygous mutation in the NFKB2 gene on chromosome 10q24.

Identifier: DOID:0081152
Synonyms: common variable immunodeficiency with central adrenal insufficiency; CVID10; DAVID; deficit in anterior pituitary function and variable immunodeficiency; NFKB2-RELATED DISORDER
Parent terms: is a autosomal dominant disease; is a common variable immunodeficiency
Evidence codes: IEA electronic annotation

Associated genes (2):
- nfkb2.S (nuclear factor of kappa light polypeptide gene enhancer in B-cells 2 S homeolog): implicated via orthology, IEA based on NFKB2 (Hsa)
- nfkb2.L (nuclear factor of kappa light polypeptide gene enhancer in B-cells 2 L homeolog): implicated via orthology, IEA based on NFKB2 (Hsa)
